# I band

Organism: Homo sapiens
Source: Gene Ontology annotations
Aspect: cellular component
Evidence codes: IBA biological aspect of ancestor; IDA direct assay; IEA electronic annotation; ISS sequence or structural similarity; NAS non-traceable author statement; TAS traceable author statement

A region of a sarcomere that appears as a light band on each side of the Z disc, comprising a region of the sarcomere where thin (actin) filaments are not overlapped by thick (myosin) filaments; contains actin, troponin, and tropomyosin; each sarcomere includes half of an I band at each end.

Genes annotated directly (18):
- MYL3 (myosin light chain 3): is active in, IBA | located in, IDA PMID:16675844
- CFL2 (cofilin 2): located in, IDA PMID:17160903
- NEBL (nebulette): located in, NAS PMID:9733644
- TCAP (titin-cap): located in, ISS; IEA
- ANKRD1 (ankyrin repeat domain 1): located in, IEA; ISS PMID:19525294
- KLHL40 (kelch like family member 40): is active in, IBA | located in, IEA
- ALDOA (aldolase, fructose-bisphosphate A): located in, TAS PMID:1008835; IEA
- BIN1 (bridging integrator 1): located in, ISS; IEA
- ANKRD2 (ankyrin repeat domain 2): colocalizes with, ISS | located in, IEA
- ACTC1 (actin alpha cardiac muscle 1): located in, ISS; IEA
- MYZAP (myocardial zonula adherens protein): is active in, IBA | located in, ISS; IEA
- CACNA1S (calcium voltage-gated channel subunit alpha1 S): located in, IDA PMID:11206130
- TUFT1 (tuftelin 1): is active in, IBA
- RYR1 (ryanodine receptor 1): located in, IDA PMID:11206130
- POLR2M (RNA polymerase II subunit M): is active in, IBA
- TTN (titin): located in, IDA PMID:9817758
- ATP2A1 (ATPase sarcoplasmic/endoplasmic reticulum Ca2+ transporting 1): located in, IDA PMID:1329967
- MYPN (myopalladin): located in, IDA PMID:11309420; IEA

Genes annotated directly: located in, IEA (8):
CASQ1, CRYAB, ANKRD23, MTM1, SMTNL1, KAT2B, FERMT2, REM1

Further genes annotated to more specific terms (121):
- ACTN1 (actinin alpha 1)
- ACTN2 (actinin alpha 2)
- ACTN3 (actinin alpha 3)
- ACTN4 (actinin alpha 4)
- AKAP4 (A-kinase anchoring protein 4)
- ANK1 (ankyrin 1)
- ANK2 (ankyrin 2)
- ANK3 (ankyrin 3)
- ASB2 (ankyrin repeat and SOCS box containing 2)
- ATP2B4 (ATPase plasma membrane Ca2+ transporting 4)
- BAG3 (BAG cochaperone 3)
- BMP10 (bone morphogenetic protein 10)
- C10orf71 (chromosome 10 open reading frame 71)
- CACNA1C (calcium voltage-gated channel subunit alpha1 C)
- CACNA1D (calcium voltage-gated channel subunit alpha1 D)
- CAPN3 (calpain 3)
- CASQ2 (calsequestrin 2)
- CAV3 (caveolin 3)
- CAVIN4 (caveolae associated protein 4)
- CSRP1 (cysteine and glycine rich protein 1)
- CSRP2 (cysteine and glycine rich protein 2)
- CSRP3 (cysteine and glycine rich protein 3)
- CTNNB1 (catenin beta 1)
- DES (desmin)
- DMD (dystrophin)
- DNAJB4 (DnaJ heat shock protein family (Hsp40) member B4)
- DNAJB6 (DnaJ heat shock protein family (Hsp40) member B6)
- DST (dystonin)
- FBP2 (fructose-bisphosphatase 2)
- FBXL22 (F-box and leucine rich repeat protein 22)
- FBXO22 (F-box protein 22)
- FBXO32 (F-box protein 32)
- FHL2 (four and a half LIM domains 2)
- FHL3 (four and a half LIM domains 3)
- FHOD3 (formin homology 2 domain containing 3)
- FKBP1A (FKBP prolyl isomerase 1A)
- FKBP1B (FKBP prolyl isomerase 1B)
- FLNA (filamin A)
- FLNB (filamin B)
- FLNC (filamin C)
- FRG1 (FSHD region gene 1)
- GGPS1 (geranylgeranyl diphosphate synthase 1)
- GLRX3 (glutaredoxin 3)
- HOMER1 (homer scaffold protein 1)
- HRC (histidine rich calcium binding protein)
- HSPB1 (heat shock protein family B (small) member 1)
- IGFN1 (immunoglobulin like and fibronectin type III domain containing 1)
- ITGB1BP2 (integrin subunit beta 1 binding protein 2)
- JPH1 (junctophilin 1)
- JPH2 (junctophilin 2)
- JUP (junction plakoglobin)
- KCNA5 (potassium voltage-gated channel subfamily A member 5)
- KCNE1 (potassium voltage-gated channel subfamily E regulatory subunit 1)
- KCNN1 (potassium calcium-activated channel subfamily N member 1)
- KCNN2 (potassium calcium-activated channel subfamily N member 2)
- KCNN3 (potassium calcium-activated channel subfamily N member 3)
- KRT19 (keratin 19)
- KRT8 (keratin 8)
- KY (kyphoscoliosis peptidase)
- LDB3 (LIM domain binding 3)
- MYH6 (myosin heavy chain 6)
- MYH7 (myosin heavy chain 7)
- MYL12B (myosin light chain 12B)
- MYL9 (myosin light chain 9)
- MYO18B (myosin XVIIIB)
- MYOT (myotilin)
- MYOZ1 (myozenin 1)
- MYOZ2 (myozenin 2)
- MYOZ3 (myozenin 3)
- NEB (nebulin)
- NEXN (nexilin F-actin binding protein)
- NOS1 (nitric oxide synthase 1)
- NOS1AP (nitric oxide synthase 1 adaptor protein)
- NRAP (nebulin related anchoring protein)
- OBSCN (obscurin, cytoskeletal calmodulin and titin-interacting RhoGEF)
- OBSL1 (obscurin like cytoskeletal adaptor 1)
- PAK1 (p21 (RAC1) activated kinase 1)
- PALLD (palladin, cytoskeletal associated protein)
- PARVA (parvin alpha)
- PARVB (parvin beta)
- PDE4B (phosphodiesterase 4B)
- PDLIM1 (PDZ and LIM domain 1)
- PDLIM2 (PDZ and LIM domain 2)
- PDLIM3 (PDZ and LIM domain 3)
- PDLIM4 (PDZ and LIM domain 4)
- PDLIM5 (PDZ and LIM domain 5)
- PDLIM7 (PDZ and LIM domain 7)
- PGM5 (phosphoglucomutase 5)
- PLEC (plectin)
- PPP1R12A (protein phosphatase 1 regulatory subunit 12A)
- PPP1R12B (protein phosphatase 1 regulatory subunit 12B)
- PPP2R5A (protein phosphatase 2 regulatory subunit B'alpha)
- PPP3CA (protein phosphatase 3 catalytic subunit alpha)
- PPP3CB (protein phosphatase 3 catalytic subunit beta)
- PRICKLE4 (prickle planar cell polarity protein 4)
- PRKD1 (protein kinase D1)
- RTN2 (reticulon 2)
- RYR2 (ryanodine receptor 2)
- RYR3 (ryanodine receptor 3)
- SCN1A (sodium voltage-gated channel alpha subunit 1)
- SCN3B (sodium voltage-gated channel beta subunit 3)
- SCN5A (sodium voltage-gated channel alpha subunit 5)
- SCN8A (sodium voltage-gated channel alpha subunit 8)
- SLC2A1 (solute carrier family 2 member 1)
- SLC4A1 (solute carrier family 4 member 1 (Diego blood group))
- SLC8A1 (solute carrier family 8 member A1)
- SLMAP (sarcolemma associated protein)
- SMN1 (survival of motor neuron 1, telomeric)
- SORBS2 (sorbin and SH3 domain containing 2)
- SPTAN1 (spectrin alpha, non-erythrocytic 1)
- SRI (sorcin)
- STUB1 (STIP1 homology and U-box containing protein 1)
- SYNC (syncoilin, intermediate filament protein)
- SYNE2 (spectrin repeat containing nuclear envelope protein 2)
- SYNPO (synaptopodin)
- SYNPO2 (synaptopodin 2)
- SYNPO2L (synaptopodin 2 like)
- TRIM54 (tripartite motif containing 54)
- TRIM63 (tripartite motif containing 63)
- UNC45B (unc-45 myosin chaperone B)
- XIRP2 (xin actin binding repeat containing 2)

Identifier: GO:0031674
Synonyms: I disc; isotropic disc; J disc
Parent terms: is a cellular anatomical structure; part of sarcomere
Child terms with annotated genes: Z disc (131)
